CA10 (Homo sapiens): relations recorded in MSigDB transcription factor motif sets

CA10 has its expression controlled by E4F1; EBF2; GTF2A1; GTF2A2; IRF1; MAFG; MAX; MAZ; MYC; MYOD1; ONECUT1; PAX4; SP1; STAT1; STAT2; STAT3; TCF3; TLX2; ZBTB14; ZBTB18; ZIC1; ZIC2; ZIC3.